# Carbon Tetrachloride Poisoning

Organism: Homo sapiens
Source: Rat Genome Database disease ontology annotations
Evidence codes: EXP inferred from experiment; ISO sequence orthology

Poisoning that results from ingestion, injection, inhalation, or skin absorption of CARBON TETRACHLORIDE.

Genes annotated directly (12):
- GPX1 (glutathione peroxidase 1): ISO PMID:18306454
- IL6 (interleukin 6): treatment, ISO PMID:26081032
- TNF (tumor necrosis factor): treatment, ISO PMID:26081032
- FADD (Fas associated via death domain): treatment, ISO PMID:25687490
- PTGES2 (prostaglandin E synthase 2): treatment, ISO PMID:26081032
- LTF (lactotransferrin): EXP from CTD PMID:16141546
- GPX3 (glutathione peroxidase 3): treatment, ISO PMID:18306454; ISO PMID:31018559
- UCP2 (uncoupling protein 2): ISO PMID:19104935
- GFER (growth factor, augmenter of liver regeneration): EXP from CTD PMID:15968720
- HMOX1 (heme oxygenase 1): ISO PMID:24748974
- NQO1 (NAD(P)H quinone dehydrogenase 1): treatment, ISO PMID:23684718
- GPX2 (glutathione peroxidase 2): treatment, ISO PMID:31018559

Identifier: DOID:9004786
Synonyms: CCl4 Poisoning
Parent terms: is a Poisoning
